Transcription factor: HMO1 (Hmo1p)
Organism: Saccharomyces cerevisiae
Source: TFLink, small- and large-scale evidence

Targets (324):
IDH2, RPL9B, FKS1, PMP2, RPS23A, COS111, TDA3, PAM1, HCM1, REC8, ERG25, ENO2, RPL12B, RIM8, RPL15B, RPS26B, PRE7, MHP1, GRH1, THI2, BDF1, SSO2, GCN4, AGE1, RPL1B,
AFR1, REH1, RPL9A, ATO3, RPS17A, UTH1, TAL1, ADO1, ILV5, RXT3, YHP1, RPL26B, ALD5, CUP2, RSB1, RPS2, MLS1, NRG1, RPL41B, RPS6A, TPO2, TIR1, RLM1, AVT3, RPS4B,
ZRT1, PET9, OSH2, THI7, MLP2, SNA2, YAP1802, IGD1, ADI1, PMR1, ADA2, PYC2, COT1, MCM1, SLM4, MPC3, HSP150, FAB1, RPL6B, PAH1, RPL17B, RPL11A, LCL1, CYC1, STR3,
SUR7, YPC1, RGL1, HEM1, SAC7, CHS7, LSP1, RPL31A, GPA1, ADR1, DUS3, RPS30B, YAP1801, KNS1, MSN5, HMG1, STF2, RPL38, HYP2, ATP2, RPS27B, PYC1, VHR1, CPR1, MEP1,
GND1, SMF1, ISC1, HHT1, RPP2A, GIS1, PDR5, MIM2, MIT1, RPL27A, SOL3, RPS18B, DIP5, ILV2, TY1A-PL, RPL11B, VMA6, MLP1, SCT1, GPC1, AAD16, RPS29A, PHO91, MDH2, CWP2,
HST2, RPL35A, AST2, POG1, BUD9, PLB2, COX20, PBS2, ADD37, THI72, CIS3, RRT15, OLE1, APT2, HBT1, TOS8, ERP2, PAR32, RUP1, HMO1, CAM1, UTP22, TRP4, SRF1, WSC4,
HXT5, PPN1, MSN2, MNL1, CHA1, FKH2, SED1, RGI2, RAS2, HXK1, MSB2, ALT2, FYV12, DCP2, CAR1, FMP48, SDP1, DLD1, TRM13, INO2, LEE1, RPL2A, SFL1, ATG27, HAA1,
RPL42B, PDR16, CTT1, RPS24B, RPL24B, PRY1, CRC1, RPL40B, RPA14, RPL31B, RPL19B, PNS1, FLO11, RPS19B, CAF40, SUR1, GAL10, RIB3, ECM12, LYS4, SFP1, HIS4, NET1, RIM4, RPS11A,
TY1B-PL, ATG40, DIG1, EIS1, ANB1, HTB2, HOF1, RPL30, ATG39, ERG27, RGS2, RPL18A, RPS25B, EXG1, TMA10, RTP1, HAL1, ACH1, API2, RPL33A, MON1, SUE1, POC4, LGE1, RAD16,
OCA5, YML6, ERG10, NRT1, GSY1, OXA1, MIG1, RPL17A, PDR15, GYP8, RCF2, VTC4, CCC2, SOH1, FUI1, PMD1, ECM3, GAL2, POR2, PGM2, RPS15, PRM4, SFT1, MRP13, DIS3,
RPL14A, FIT2, MPC2, ICT1, STE4, THI21, ADP1, ALD6, STB3, STE2, SMP1, ECM33, RPS14A, YOX1, KES1, MRPL15, SDH1, NUP2, TAT1, RPS8B, RPL34A, GTT3, RAS1, PRY3, ATP1,
RPS17B, HTA2, MRM2, RBA50, ANP1, GGC1, RTC3, RTN1, SEG1, ERG1, EFT1, SDS23, LYS21, RPS11B, CMC4, NSE1, RPS5, RPS0A, RPL41A, ATG1, VAC17, STL1, TAT2, ULA1, AFG3,
RPL40A, SOD1, DSF2, RRN6, TIM21, TPS2, EMI2, CYC8, TPS3, PRE2, JHD2, ICY1, GAL1, MGM1, IRC7, TDH3, HHF1, MTH1, RTA1, ATG33, PGK1, RPS7B, SER1, MET13
